Organism: Rattus norvegicus
Source: Rat Genome Database disease ontology annotations
Evidence codes: ISO sequence orthology

Genes annotated directly (2):
- Dicer1 (dicer 1 ribonuclease III): ISO from OMIM; ISO from ClinVar PMID:16199547
- Tg (thyroglobulin): ISO from ClinVar PMID:10403171

Disease: Multinodular Goiter 1
Identifier: DOID:9004454
Synonyms: Euthyroid Goiter; Goiter, multinodular 1, with or without Sertoli-Leydig cell tumors; GOITER, NONTOXIC, WITH INTRATHYROIDAL CALCIFICATION; MNG1; MULTINODULAR GOITER, ADOLESCENT; SIMPLE GOITER
Parent terms: is a multinodular goiter
